Set: impetigo
Species: Homo sapiens
Database: Harmonizome dataset DISEASES Text-mining Gene-Disease Association Evidence Scores
Description: A pyoderma consisting of three forms of skin lesions having either a thick, adherent, recurrent, dirty yellow crust with an erythematous margin (common or superficial impetigo) or lessions which are superficial, thin-walled, and bullous as found in bullous impetigo. The lesions in bullous (staphylococcal) impetigo, which are always caused by S aureus, are superficial, thin-walled, and bullous. (Human Disease Ontology, DOID_8504)
Set type: disease
Association: gene-disease associations from automated text-mining of biomedical literature
Measurement: association by text-mining

Genes (61):
- DSG1 (desmoglein 1)
- FARSA (phenylalanyl-tRNA synthetase subunit alpha)
- DSG3 (desmoglein 3)
- EDNRA (endothelin receptor type A)
- SUMF2 (sulfatase modifying factor 2)
- DSG4 (desmoglein 4)
- SKA2 (spindle and kinetochore associated complex subunit 2)
- HSF4 (heat shock transcription factor 4)
- NR4A1 (nuclear receptor subfamily 4 group A member 1)
- RCE1 (Ras converting CAAX endopeptidase 1)
- DSG2 (desmoglein 2)
- SKA1 (spindle and kinetochore associated complex subunit 1)
- SELENOO (selenoprotein O)
- AGR3 (anterior gradient 3, protein disulphide isomerase family member)
- HNRNPM (heterogeneous nuclear ribonucleoprotein M)
- SPEG (striated muscle enriched protein kinase)
- BATF2 (basic leucine zipper ATF-like transcription factor 2)
- JUP (junction plakoglobin)
- DSC1 (desmocollin 1)
- FAS (Fas cell surface death receptor)
- SFTPA2 (surfactant protein A2)
- PIGN (phosphatidylinositol glycan anchor biosynthesis class N)
- CD79A (CD79a molecule)
- C5AR1 (complement C5a receptor 1)
- SLC39A4 (solute carrier family 39 member 4)
- NCF1C (neutrophil cytosolic factor 1C (pseudogene))
- CD72 (CD72 molecule)
- NCF1 (neutrophil cytosolic factor 1)
- SFTPA1 (surfactant protein A1)
- MAD2L2 (mitotic arrest deficient 2 like 2)
- AGR2 (anterior gradient 2, protein disulphide isomerase family member)
- DSC3 (desmocollin 3)
- RDH11 (retinol dehydrogenase 11)
- TMEM11 (transmembrane protein 11)
- APEH (acylaminoacyl-peptide hydrolase)
- ICAM3 (intercellular adhesion molecule 3)
- ADSL (adenylosuccinate lyase)
- BPI (bactericidal permeability increasing protein)
- ITGB2 (integrin subunit beta 2)
- DSP (desmoplakin)
- PLG (plasminogen)
- PTH (parathyroid hormone)
- CYBA (cytochrome b-245 alpha chain)
- PRTN3 (proteinase 3)
- CTSG (cathepsin G)
- FN1 (fibronectin 1)
- CD46 (CD46 molecule)
- MTR (5-methyltetrahydrofolate-homocysteine methyltransferase)
- COL17A1 (collagen type XVII alpha 1 chain)
- HLA-C (major histocompatibility complex, class I, C)
- STAT6 (signal transducer and activator of transcription 6)
- BTK (Bruton tyrosine kinase)
- CSF3 (colony stimulating factor 3)
- ALK (ALK receptor tyrosine kinase)
- F5 (coagulation factor V)
- FGF2 (fibroblast growth factor 2)
- ACP3 (acid phosphatase 3)
- HLA-B (major histocompatibility complex, class I, B)
- CSF2 (colony stimulating factor 2)
- HLA-A (major histocompatibility complex, class I, A)
- ALB (albumin)
